microRNA set: LRRC16A
Species: Homo sapiens
Database: miEAA, NPInter mature

microRNAs (17):
hsa-miR-142-3p, hsa-miR-370-3p, hsa-miR-5590-3p, hsa-miR-454-3p, hsa-miR-452-3p, hsa-miR-758-3p, hsa-miR-302b-3p, hsa-miR-379-3p, hsa-miR-7-2-3p, hsa-miR-301b-3p, hsa-miR-149-3p, hsa-miR-340-5p, hsa-miR-301a-3p, hsa-miR-214-5p, hsa-miR-147b-3p, hsa-miR-486-3p, hsa-miR-103a-2-5p
